Organism: Danio rerio
Source: Gene Ontology annotations
Aspect: biological process
Evidence codes: IEA electronic annotation

Genes annotated directly (1):
- slc25a35 (solute carrier family 25 member 35): involved in, IEA

GO term: phosphoenolpyruvate transmembrane transport
The directed movement of phosphoenolpytuvate across a membrane.
Identifier: GO:0089722
Parent terms: is a phosphoenolpyruvate transport; is a carboxylic acid transmembrane transport
